Organism: Aspergillus nidulans FGSC A4
Source: Gene Ontology annotations
Aspect: molecular function
Evidence codes: IBA biological aspect of ancestor; IEA electronic annotation; IGI genetic interaction; IMP mutant phenotype

Genes annotated directly (1):
- his3: enables, IGI with SGD:S000005728 PMID:11270573; IMP PMID:11270573; IBA; IEA

GO term: imidazoleglycerol-phosphate dehydratase activity
Catalysis of the reaction: D-erythro-1-(imidazol-4-yl)glycerol 3-phosphate = 3-(imidazol-4-yl)-2-oxopropyl phosphate + H2O.
Identifier: GO:0004424
Synonyms: imidazoleglycerol phosphate dehydratase activity
Parent terms: is a hydro-lyase activity
